# Chromosome 14q proximal duplication

Organism: Homo sapiens
Source: Enrichr library Rare Diseases AutoRIF ARCHS4 Predictions
Set type: genes associated with a disease
Resource: https://amp.pharm.mssm.edu/geneshot/

Genes (200):
PKD1L2, INTU, ASPA, LYST, MOGAT3, AKAP13, RTP5, LRRK2, LHX2, RNF213, ZNF414, PCSK4, SHOX, CDKL1, ZNF280D, TMCO5B, KY, MTHFD2P1, TUT7, MEFV, DNAJB7, NABP1, NPIPB6, FAM153B, IFT38,
IL17RD, NOG, LPIN3, ZNF442, RRN3P3, HLA-F, LRRC37A, FGD4, EMX2, CTB-134H23.2, EPB41L4A, GBP1P1, PRDM16, ZNF519, ANKRD44, SYNE3, RNF122, CREB5, MARCKSL1P2, CEP43, FOXP1, SPATA17, SULT1A1, NEDD9, GVINP1,
ARID3A, CR1, LRRC37A2, GPR35, SP8, MAGED4, RBM5, SORL1, PRR30, MYH7B, HTATSF1P1, MYLK3, CNTLN, RP11-354K4.1, GLI3, RIPOR2, TMEM154, VN1R2, LRRC37A3, SLC25A45, BAZ2B, AC007365.4, SLC60A2P1, KLLN, AC000367.1,
FEZF2, PLEKHM1P1, NPIPB4, GPALPP1, MARCHF8, CFLAR, MTRFR, TRIM72, CCDC144CP, RNF150, ZNF557, HELB, ZNF383, FRY, GJD2, RASGEF1B, CHCT1, POU3F3, MTMR10, SCUBE1, RAB12, CCDC54, RP11-324H7.1, SOX11, PLEKHD1,
POLR1HASP, TRANK1, CCDC200, RP11-358L22.2, RP11-244K5.6, ZC3H6, CAPZA3, CFAP144P1, B3GAT2, RP11-104H15.12, SFI1, GTF2IP20, FGF8, MLLT3, HECA, OR7E101P, FAM186A, SSH2, FER1L5, PLAG1, RP11-100G15.12, FBXL5, PIAS2, RP11-10O17.1, C20orf141,
DOCK11, HNRNPA1P40, AC000095.12, PGM5P2, GPLD1, GALNT16, SOX1, HNRNPA1P54, ATXN7, PGBD4, ZNF347, RP11-93O17.2, KCNJ2, ARL11, SPANXN5, ZNF37BP, N4BP2L2, SLFN12L, NCOA1, STARD9, TLE4, EVC2, RP11-111M22.2, RILPL1, KDM3A,
FAM228B, SYNE2, SUZ12P1, CHST5, SLC12A6, UTRN, ATM, PPP1R2C, MKRN1, CNR2, RP11-124L9.2, GTF2IP13, HMGN1P14, HDAC4, NLRP12, ARL17B, RP11-24B13.2, SIX3, ZNF688, PLIN5, PCDHB1, BOC, ZNF471, PTPRC, GARIN2,
TMEM31, GMFB, GARIN6, TMEM191C, GANC, PHC3, ADGRE2, GTF2IP7, GOLGA6L10, PHIP, OR7E156P, PTGIR, ZNF26, RIC3, GOLGA6L3P, MOXD1, RP11-974F13.5, ZNF264, BTN3A2, CTD-2299E8.1, ZNF397, RP3-499B10.3, BNIP3L, SMCHD1, RP11-360D2.1
